histamine catabolic process
Danio rerio, Gene Ontology annotations

The chemical reactions and pathways resulting in the breakdown of histamine, a physiologically active amine, found in plant and animal tissue and released from mast cells as part of an allergic reaction in humans.

Identifier: GO:0001695
Synonyms: histamine breakdown; histamine catabolism; histamine degradation
Parent terms: is a histamine metabolic process; is a biogenic amine catabolic process; is a imidazole-containing compound catabolic process
Aspect: biological process
Evidence codes: ISS sequence or structural similarity

Genes annotated directly (1):
- hnmt (histamine N-methyltransferase): involved in, ISS
